Organism: Homo sapiens
Source: GenCC gene-disease validity submissions

Genes (1):
- TAB2 (TGF-beta activated kinase 1 (MAP3K7) binding protein 2): definitive (autosomal dominant, G2P) PMID:20493459 PMID:27479907

Disease: chromosome 6q24-q25 deletion syndrome
Identifier: MONDO:0013025
